# DNA-templated transcription initiation

Organism: Bos taurus
Source: Gene Ontology annotations
Aspect: biological process
Evidence codes: IBA biological aspect of ancestor; IEA electronic annotation

The initial step of transcription, consisting of the assembly of the RNA polymerase preinitiation complex (PIC) at a gene promoter, as well as the formation of the first few bonds of the RNA transcript. Transcription initiation includes abortive initiation events, which occur when the first few nucleotides are repeatedly synthesized and then released, and ends when promoter clearance takes place.

Genes annotated directly: involved in, IEA (21):
LOC101906592, TAF7, POLR3H, TAF9B, POLR2G, TAF1, POLR2D, TAF12, SMARCA5, TAF4, POLR1F, LOC112441635, TAF10, TBPL2, TAF5, TAF6, BRF2, CRCP, TAF4B, TAF9, RSF1

Genes annotated directly: involved in, IEA; IBA (5):
- TBP (TATA-box binding protein)
- BRF1 (BRF1 RNA polymerase III transcription initiation factor subunit)
- F1MKV5
- TBPL1 (TATA-box binding protein like 1)
- GTF2B (general transcription factor IIB)

Further genes annotated to more specific terms (114):
- GTF3C6 (general transcription factor IIIC subunit 6)
- TFAM (transcription factor A, mitochondrial)
- GLYR1 (glyoxylate reductase 1 homolog)
- WDR5 (WD repeat domain 5)
- PRMT3 (protein arginine methyltransferase 3)
- KAT7 (lysine acetyltransferase 7)
- TRMT112 (tRNA methyltransferase activator subunit 11-2)
- APOBEC2 (apolipoprotein B mRNA editing enzyme catalytic subunit 2)
- SMARCA4 (SWI/SNF related, matrix associated, actin dependent regulator of chromatin, subfamily a, member 4)
- MNAT1 (MNAT1 component of CDK activating kinase)
- POLR2C (RNA polymerase II subunit C)
- FAM47E (family with sequence similarity 47 member E)
- DPY30 (dpy-30 histone methyltransferase complex regulatory subunit)
- INTS13 (integrator complex subunit 13)
- TAF1B (TATA-box binding protein associated factor, RNA polymerase I subunit B)
- LIPE (lipase E, hormone sensitive type)
- PPP2CA (protein phosphatase 2 catalytic subunit alpha)
- SMARCD1 (SWI/SNF related, matrix associated, actin dependent regulator of chromatin, subfamily d, member 1)
- INTS14 (integrator complex subunit 14)
- CTCFL (CCCTC-binding factor like)
- TAF1C (TATA-box binding protein associated factor, RNA polymerase I subunit C)
- PHF2 (PHD finger protein 2)
- VPS72 (vacuolar protein sorting 72 homolog)
- MACROH2A1 (macroH2A.1 histone)
- ARMC5 (armadillo repeat containing 5)
- GTF3C1 (general transcription factor IIIC subunit 1)
- POLR3C (RNA polymerase III subunit C)
- MYOCD (myocardin)
- ATAD2 (ATPase family AAA domain containing 2)
- TAF6L (TATA-box binding protein associated factor 6 like)
- ASH2L (ASH2 like, histone lysine methyltransferase complex subunit)
- TAF3 (TATA-box binding protein associated factor 3)
- INTS6 (integrator complex subunit 6)
- ESR1 (estrogen receptor 1)
- GTF2E2 (general transcription factor IIE subunit 2)
- POLR2K (RNA polymerase II, I and III subunit K)
- EP300 (E1A binding protein p300)
- NFKBIZ (NFKB inhibitor zeta)
- INTS11 (integrator complex subunit 11)
- TET2 (tet methylcytosine dioxygenase 2)
- POLR2B (RNA polymerase II subunit B)
- NOC2L (NOC2 like nucleolar associated transcriptional repressor)
- INTS15 (integrator complex subunit 15)
- POLR3E (RNA polymerase III subunit E)
- POLR3D (RNA polymerase III subunit D)
- USP21 (ubiquitin specific peptidase 21)
- KMT2A (lysine methyltransferase 2A)
- POLR1G (RNA polymerase I subunit G)
- ARID5B (AT-rich interaction domain 5B)
- AICDA (activation induced cytidine deaminase)
- BRD7 (bromodomain containing 7)
- CAVIN1 (caveolae associated protein 1)
- RBM14 (RNA binding motif protein 14)
- LOC100300042 (protein FAM47E)
- TFB2M (transcription factor B2, mitochondrial)
- GTF3C5 (general transcription factor IIIC subunit 5)
- CCNH (cyclin H)
- INTS4 (integrator complex subunit 4)
- TAF7L (TATA-box binding protein associated factor 7 like)
- OGG1 (8-oxoguanine DNA glycosylase)
- ATF2 (activating transcription factor 2)
- ZNHIT1 (zinc finger HIT-type containing 1)
- INTS7 (integrator complex subunit 7)
- TET1 (tet methylcytosine dioxygenase 1)
- G3N2A6
- GTF2A2 (general transcription factor IIA subunit 2)
- GTF2H3 (general transcription factor IIH subunit 3)
- POLR1C (RNA polymerase I and III subunit C)
- APOBEC1 (apolipoprotein B mRNA editing enzyme catalytic subunit 1)
- GTF2F2 (general transcription factor IIF subunit 2)
- KDM5A (lysine demethylase 5A)
- POLR3F (RNA polymerase III subunit F)
- GTF3C4 (general transcription factor IIIC subunit 4)
- ERCC3 (ERCC excision repair 3, TFIIH core complex helicase subunit)
- KAT8 (lysine acetyltransferase 8)
- GTF2A1L (general transcription factor IIA subunit 1 like)
- POLR2M (RNA polymerase II subunit M)
- ATAD2B (ATPase family AAA domain containing 2B)
- GTF3C2 (general transcription factor IIIC subunit 2)
- ERCC2 (ERCC excision repair 2, TFIIH core complex helicase subunit)
- POLR2L (RNA polymerase II, I and III subunit L)
- GTF2E1 (general transcription factor IIE subunit 1)
- SMARCB1 (SWI/SNF related, matrix associated, actin dependent regulator of chromatin, subfamily b, member 1)
- TAF8 (TATA-box binding protein associated factor 8)
- POLR2E (RNA polymerase II, I and III subunit E)
- TAF2 (TATA-box binding protein associated factor 2)
- ELOC (elongin C)
- WBP2 (WW domain binding protein 2)
- LOC112442960 (transcription initiation factor TFIID subunit 11)
- SPHK2 (sphingosine kinase 2)
- TAF11 (TATA-box binding protein associated factor 11)
- GTF2F1 (general transcription factor IIF subunit 1)
- RRN3 (RNA polymerase I transcription factor RRN3)
- MEN1 (menin 1)
- LOC511494 (uncharacterized LOC511494)
- SNAPC5 (small nuclear RNA activating complex polypeptide 5)
- INTS12 (integrator complex subunit 12)
- INTS3 (integrator complex subunit 3)
- GTF2H5 (general transcription factor IIH subunit 5)
- MAZ (MYC associated zinc finger protein)
- GTF2H1 (general transcription factor IIH subunit 1)
- APEX1 (apurinic/apyrimidinic endodeoxyribonuclease 1)
- F1MP59
- GTF2H2 (general transcription factor IIH, polypeptide 2, 44kDa)
- GTF2A1 (general transcription factor IIA subunit 1)
- RBBP5 (RB binding protein 5, histone lysine methyltransferase complex subunit)
- BDP1 (B double prime 1, subunit of RNA polymerase III transcription initiation factor IIIB)
- INTS9 (integrator complex subunit 9)
- TFB1M (transcription factor B1, mitochondrial)
- POLR2H (RNA polymerase II, I and III subunit H)
- POLR2I (RNA polymerase II subunit I)
- POLRMT (RNA polymerase mitochondrial)
- INTS1 (integrator complex subunit 1)
- GTF3C3 (general transcription factor IIIC subunit 3)

Identifier: GO:0006352
Synonyms: DNA-dependent RNA polymerase complex assembly at promoter; DNA-dependent transcription, initiation; DNA-templated transcription, initiation; initiation of DNA-dependent transcription; initiation of transcription, DNA-dependent
Parent terms: is a RNA biosynthetic process; part of DNA-templated transcription
Child terms with annotated genes: DNA-templated transcriptional start site selection (1); transcription initiation at RNA polymerase I promoter (11); transcription initiation at RNA polymerase II promoter (98); transcription initiation at RNA polymerase III promoter (20); transcription initiation at mitochondrial promoter (4); transcription preinitiation complex assembly (26)
